'de novo' AMP biosynthetic process
Danio rerio, Gene Ontology annotations

The chemical reactions and pathways resulting in the formation of adenosine monophosphate (AMP) from inosine 5'-monophosphate (IMP).

Identifier: GO:0044208
Parent terms: is a AMP biosynthetic process
Aspect: biological process
Evidence codes: IBA biological aspect of ancestor; IEA electronic annotation

Genes annotated directly (4):
- adsl (adenylosuccinate lyase): involved in, IBA; IEA
- adss1 (adenylosuccinate synthase 1): involved in, IBA; IEA
- adss2 (adenylosuccinate synthase 2): involved in, IBA; IEA
- adss2l (adenylosuccinate synthase 2, like): involved in, IEA
